Inh L1 PAX6 CHRFAM7A, allen brain
Homo sapiens, Human Reference Atlas ASCT+B tables

Located in: Primary motor cortex
Organ: allen brain
References: Bakken, Trygve E et al. 2021. “Comparative Cellular Analysis of Motor Cortex in Human, Marmoset and Mouse.” Nature 598 (7879): 111–19. https://doi.org/10.1038/s41586-021-03465-8.; https://doi.org/10.1038/s41586-021-03465-8

Gene markers (3):
- CHRNA7 (cholinergic receptor nicotinic alpha 7 subunit)
- CNR1 (cannabinoid receptor 1)
- LINC01539 (long independently transcribed non-coding RNA 1539)
